Gene list: SK-GT-4
Species: Homo sapiens
Database: Harmonizome dataset Sanger Dependency Map Cancer Cell Line Proteomics
Description: cell line derived from Esophageal Carcinoma Tumour (Cell Model Passports, SIDM00483)
Link: https://cellmodelpassports.sanger.ac.uk/passports/SIDM00483
Set type: cell line
Association: gene-cell line associations by differential expression of genes across cell lines
Measurement: protein expression by mass spectrometry

Higher abundance (99):
CLTB, EXOC7, YEATS4, ACSS3, PLCD3, AGPAT2, SPTAN1, TMEM131, PRKAB1, PLSCR3, ALDH1A3, FLNB, ARHGEF1, SLC19A1, LRRC8A, PISD, FDXR, SNRNP27, STK11IP, ANLN, PCDHB4, ALKBH1, TMEM106B, WAC, NEURL4,
PCLO, GTF3C2, PIN4, FBXL18, TRAFD1, AHNAK2, ASCC2, GALNT3, ICAM2, TBCE, VASP, RDH14, SDC1, TFIP11, MAN2B1, ATP5IF1, PHLDB1, SPTY2D1, TRIM56, GOLGA1, EED, QTRT1, RPL36AL, PYGB, MRPL32,
NDUFAF1, NLRP2, CASKIN2, PODXL, ZNF671, MAP4K5, LXN, SPTBN1, POU2F1, TP53I3, STRIP1, GEMIN4, ANAPC16, NCOR2, LCLAT1, RABGEF1, EPN1, BAK1, YBX3, CSNK1D, SEC23A, PLCB3, TSEN34, NDUFAF5, SMG6,
SLC23A3, ETHE1, NSMCE1, NEMF, ZBTB33, EXOC6B, FAM177A1, NEDD1, FOXRED1, FBXO11, TADA1, FPGS, NCAPG2, ZWINT, GRB10, SPATS2L, INPP4B, NRBF2, JAG1, DGKA, SCRN2, TPBG, PHLDB2, ACACA

Lower abundance (100):
AASS, ACYP1, AMACR, AP3M1, APOOL, ARHGAP25, ARL6IP4, B4GALT4, BAZ2A, BCOR, BNIP1, C17orf75, C1orf174, CCDC7, CCDC88B, CD99L2, CDK5RAP1, CEL, CEP44, CHD2, COPS7B, COQ3, COQ7, CREB5, DDX49,
DENND4C, DGKE, DNAJB4, DNAJC30, EHBP1, ERP29, ETS1, EXT2, FAM193B, FYCO1, GNL3L, GSTP1, HEATR5B, HMGN4, HSD3B1, IGHVII-60-1, INPP5F, KATNAL1, KLC4, LAMTOR2, LINC00919, LMNB1, LOC102723922, LOC102724978, LOC105377427,
LOC440792, MCRIP2, MESTP4, MMAB, NAPA, NCBP2, NDUFC2, NMI, NRCAM, PCYT1B, PIK3AP1, PKP1, PLCH1, PLEKHF2, POLR2L, POMK, PPIF, PTBP2, PTPRN2, RAB25, RAB28, RABEP2, RAN, RBM4B, RNF126,
RNGTT, RPAIN, RRP12, RRP7A, RSRC1, SCARB1, SEC23B, SESN2, SKIC8, SLC6A3, SPOUT1, STK26, SUPT4H1, SYT5, TEX11, TIPE3, TMEM115, TMT1B, UNC119B, UPF2, URM1, USP48, WASF3, ZFAND5, ZNF280C
